# hereditary spherocytosis

Organism: Xenopus laevis
Source: Alliance of Genome Resources disease annotations
Evidence codes: IEA electronic annotation

A congenital hemolytic anemia characterized by the production of red blood cells with a sphere shape, rather than the normal biconcave disk shape.

Associated genes (7):
- ank1.L (ankyrin 1 L homeolog): implicated via orthology, IEA based on ANK1 (Hsa)
- epb42.L (Erythrocyte Membrane Protein Band 4.2 L homeolog): implicated via orthology, IEA based on EPB42 (Hsa)
- epb42.S (Erythrocyte Membrane Protein Band 4.2 S homeolog): implicated via orthology, IEA based on EPB42 (Hsa)
- sptb.L (spectrin beta, erythrocytic L homeolog): marker via orthology, IEA based on SPTB (Hsa)
- ank1.S (ankyrin 1 S homeolog): implicated via orthology, IEA based on ANK1 (Hsa)
- slc4a1.S (solute carrier family 4 member 1 (Diego blood group)S homeolog): implicated via orthology, IEA based on SLC4A1 (Hsa)
- slc4a1.L (solute carrier family 4 member 1 (Diego blood group) L homeolog): implicated via orthology, IEA based on SLC4A1 (Hsa)

Identifier: DOID:12971
Synonyms: acholuric jaundice; chronic acholuric jaundice; congenital hemolytic jaundice; congenital spherocytic hemolytic anemia; congenital spherocytosis; Debrie's familial haemolytic disease
Parent terms: is a obstructive jaundice; is a congenital hemolytic anemia
Child terms with annotated genes: hereditary spherocytosis type 1 (2); hereditary spherocytosis type 2 (1); hereditary spherocytosis type 4 (2); hereditary spherocytosis type 5 (2)
